YRDC (Homo sapiens): relations recorded in curated interaction databases

YRDC interacts with AAR2 (BioGRID) [PMID 28515276]; APBA1 (BioGRID) [PMID 33961781]; BAG6 (IntAct) [PMID 32814053]; CALM1 (BioGRID) [PMID 33961781]; CALM2 (BioGRID) [PMID 33961781]; CALM3 (BioGRID) [PMID 33961781]; CCNF (BioGRID) [PMID 36114006]; DNALI1 (IntAct) [PMID 32814053]; EFTUD2 (BioGRID) [PMID 28515276]; FBLN5 (BioGRID) [PMID 33961781]; KHDRBS2 (IntAct/BioGRID) [PMID 28514442, 33961781]; KLF11 (IntAct) [PMID 32814053]; MEPCE (BioGRID) [PMID 17643375]; NECAP2 (BioGRID) [PMID 33961781]; NTNG1 (BioGRID) [PMID 33961781]; NUP58 (IntAct) [PMID 32814053]; PIH1D1 (BioGRID) [PMID 28515276]; PLEKHA4 (BioGRID) [PMID 31091453]; RBBP9 (HPRD) [PMID 12730717]; RBP7 (BioGRID) [PMID 35831314]; SPIN1 (IntAct/BioGRID) [PMID 26186194, 28514442, 33961781]; SPIN2B (IntAct/BioGRID) [PMID 26186194, 28514442, 33961781]; SRPK2 (BioGRID) [PMID 26167880]; TMSB10 (BioGRID) [PMID 22939629]; UPP1 (BioGRID) [PMID 22939629].
YRDC interacts with VPS29 (BioGRID) [PMID 22939629]; ZRANB1 (BioGRID) [PMID 35944360].